Organism: Drosophila melanogaster
Source: Alliance of Genome Resources curated wild-type expression

Genes expressed here (1):
- Dh44 (Diuretic hormone 44): (larval stage, in situ reporter) PMID:26555050; (adult stage, in situ reporter) PMID:26074004; 2 more

Further genes annotated to more specific terms (20):
AstA, AstC, CCHa1, CenB1A, Clk, CNMaR, cry, cyc, FMRFa, Gfrl, Ilp2, Lkr, Nplp1, Pdfr, per, Sik2, Slob, tim, TrpA1, Trpgamma

Structure: Dh44 neuron
A DH44 secreting neuron. Three bilateral pairs of these cells exist in the pars intercerebralis, all of which co-express leucokinin receptor. There are also DH44 neurons in the ventral nerve cord. DH44 neurons have been associated with desiccation tolerance and sugar sensing in the adult.
Identifier: FBbt:00047126
Parent terms: is a peptidergic neuron; is a neurosecretory neuron
Child terms with annotated genes: Dh44 neuron of pars intercerebralis (8); larval Dh44 neuron of ventral nerve cord (1); adult Dh44 neuron of ventral nerve cord (1); adult Dh44 neuron of brain (21)
